Organism: Homo sapiens
Source: Harmonizome dataset DISEASES Text-mining Gene-Disease Association Evidence Scores 2025
Set type: disease
Association: gene-disease associations from automated text-mining of biomedical literature
Measurement: association by text-mining

Genes (334):
LYNX1, PVALB, OTX2, PAX6, CRYGS, CRYGD, KIF21A, GJA8, GJA3, CRYBB1, BFSP2, PRSS56, FOXE3, BFSP1, BDNF, CRYBB2, GPR143, CRYBA1, CRYAA, FRMD7, BEST1, HNMT, RPE65, CRYBB3, FOXL2,
CNGA3, RTN4R, FBN1, RS1, PITX3, SIRPA, HSF4, PHOX2A, RPGR, CRYBA4, NYX, TSPAN10, ABCA4, MFRP, CRYGA, CRYGC, CACNA1F, CNGB3, NF1, SLC4A11, TDRD7, ABCB10, TRPM1, OPN4, CEP290,
CHN1, ADAMTSL4, RHO, GRM6, GAD2, FOXC1, PITX2, GUCY2D, LIM2, TMEM98, CHD7, ROBO3, GRIN1, B3GLCT, OPN1LW, CRYAB, IGF1, TUBB3, RTN4, ADAMTS17, MIP, GAD1, PDE6H, VIP, VSX2,
DLG4, BRPF1, LYPD6, RDH12, TSPAN12, MECP2, NR2E3, CRYGB, NF2, CYP1B1, CRX, KERA, C5orf52, PDE6C, SMAD9, NTRK2, GRIN2A, NGF, GRIN2B, GALK1, HESX1, B3GAT3, GPHN, OCRL, CPAMD8,
FYCO1, ZNF654, MAF, RPGRIP1, AIPL1, SHOC2, CADM1, ADAMTS10, GNAT2, OCA2, ZNF469, SST, XYLT2, BCHE, SIX6, HAPLN1, EYA1, AHI1, SLC16A12, FGFR2, SIPA1L3, PAX2, OVOL2, LTBP2, OR12D2,
GCNT2, SOS1, ACHE, NPHP1, AXL, LRIT3, CDS1, MAB21L2, OPN1MW, OSCAR, COL8A2, PRPH2, COL2A1, CABP4, ESX1, DCN, COL11A1, FAM111A, SIX3, TMEM67, PTPN11, NAA10, KIAA0586, NTF4, DNAJC30,
EFNB1, COL11A2, IMPDH1, GPR179, IFNA2, EPHA2, ALMS1, MOG, COL9A3, DNMBP, MYRF, CHST14, RP1L1, INS, CHMP4B, TULP1, ZNF408, LRP5, LSS, AURKA, B4GALT7, SYN1, IFNA16, IFNA7, IFNA10,
IFNA14, IFNA21, IFNA6, IFNA8, IFNA5, IFNA13, IFNA4, CHM, IFNA17, TRIM8, CYCS, RD3L, FGFR3, LRAT, XYLT1, SPEM3, FGF2, OMG, ARR3, IQCB1, OSTF1, PLXNA2, NRG1, COL4A1, PDE6G,
CENPVL1, LCA5, NDP, DSE, GABBR1, MFSD6L, EFNA5, POLI, ECI2, KRT3, SRPK3, POMC, LTBP3, SLC32A1, COL9A1, ELP4, SLC2A1, ACE, KAT6B, FOS, FMR1, USH2A, OPA3, COL18A1, ATOH7,
KRT12, GORAB, TMEM11, PROKR2, SOX10, ANKRD11, CHST3, PLAT, CPA6, SLC12A5, CC2D2A, FZD4, B3GALT6, CSGALNACT1, CRYBA2, NR2F1, RASA2, COL4A4, MYOC, SUOX, CNGB1, CERKL, ALB, NRL, NIPBL,
AGK, MYO7A, GDF6, GJA1, DCP1B, VSX1, ADGRV1, CALB1, NPAS4, NAA15, LIPN, SALL4, SPATA7, CNTF, CALB2, STRC, TGFB1, ELOVL4, RNMT, COL4A5, FGF8, CPLANE1, GRHL2, RTN4RL1, SOX2,
PDE6B, IGFBP3, ZMIZ1, PRR12, SLC45A2, ATP1A3, PPFIBP1, MERTK, CTDP1, COL9A2, GJD2, HRK, CTDSP2, KCNV2, CREB1, SYN2, SMOC1, IFNA1, HS2ST1, FGD1, DSEL, ROM1, VAX1, PRDM5, LOC102723502,
BBS10, OR1M1, FOXN4, ZMAT4, STRA6, SHH, ACTB, RARS2, BMP4, WFS1, SYN3, VAX2, EDNRB, ADAMTSL2, APP, ACAN, GRIA2, CA8, GRIA1, TNF, SOX3, HPS4, KMT2D, DYRK1A, TGFB2,
ERBB4, FGF9, EGF, PRDM13, SPEM2, TYR, NEFL, FGF17, BBS1

Gene set: Amblyopia
